autoimmune myocarditis
Homo sapiens, Rat Genome Database disease ontology annotations

An autoimmune disease of cardiovascular system that is characterized by inflammation of the heart muscle.

Identifier: DOID:0080767
Parent terms: is a autoimmune disease of cardiovascular system; is a myocarditis
Child terms with annotated genes: Experimental Autoimmune Myocarditis (29)
Evidence codes: ISO sequence orthology

Genes annotated directly (2):
- IFNB1 (interferon beta 1): ameliorates, ISO PMID:15061762
- HLA-DQA1 (major histocompatibility complex, class II, DQ alpha 1): exacerbates, ISO PMID:10364312

Further genes annotated to more specific terms (29):
- ADIPOQ (adiponectin, C1Q and collagen domain containing)
- CASP3 (caspase 3)
- MYH6 (myosin heavy chain 6)
- CCL2 (C-C motif chemokine ligand 2)
- FOXP3 (forkhead box P3)
- KCNA5 (potassium voltage-gated channel subfamily A member 5)
- RORC (RAR related orphan receptor C)
- CAV1 (caveolin 1)
- HMGB1 (high mobility group box 1)
- FGL2 (fibrinogen like 2)
- CD28 (CD28 molecule)
- HAMP (hepcidin antimicrobial peptide)
- GRK2 (G protein-coupled receptor kinase 2)
- PPARG (peroxisome proliferator activated receptor gamma)
- IL6 (interleukin 6)
- ICAM1 (intercellular adhesion molecule 1)
- SIRT1 (sirtuin 1)
- CAV2 (caveolin 2)
- RPS6 (ribosomal protein S6)
- CAMP (cathelicidin antimicrobial peptide)
- IL1RN (interleukin 1 receptor antagonist)
- IL13 (interleukin 13)
- REG3A (regenerating family member 3 alpha)
- AGER (advanced glycosylation end-product specific receptor)
- CD40 (CD40 molecule)
- HSPA5 (heat shock protein family A (Hsp70) member 5)
- CASP9 (caspase 9)
- IL10 (interleukin 10)
- CASP8 (caspase 8)
